# DG(20:3n9/0:0/22:6n3)

Organism: Homo sapiens
Source: Harmonizome dataset HMDB Metabolites of Enzymes
Set type: metabolite
Association: protein-metabolite associations by manual literature curation
Measurement: association by literature curation

Genes (108):
DGKK, ARHGAP29, GAL3ST1, PLCB4, LIPF, DGKD, DGAT2, MOGAT3, PRKCG, UNC13C, GMIP, PLPP1, PRKCH, AGK, CIT, UNC13A, LIPC, PLCG1, DGKB, KSR1, STAC3, PLCG2, PRKD3, PRKCB, PLCB2,
PLCB3, PLEKHM3, PNLIPRP3, PLEKHM1, ARAF, CDC42BPA, PRKCZ, TRPC6, CDIPT, KSR2, PNPLA4, RASSF1, TRPC3, CDC42BPG, AKAP13, CDS2, PLCZ1, PLPP3, PLCB1, PCYT1A, DGKE, PLCH1, SLC27A1, VAV3, MYO9B,
PNPLA3, CDC42BPB, PNLIP, PGS1, CEL, ARHGEF28, RASGRP2, UNC13B, ROCK2, PLCE1, RASGRP4, BRAF, PLCD3, PRKCA, RAF1, DGKA, CHPT1, DGKI, RASGRP1, TNS2, LIPG, PITPNM1, DGAT2L6, DGKQ, DAGLA,
PRKCD, PNLIPRP1, DAGLB, LIPE, CDS1, DEF8, DGKG, ARHGAP45, SGMS1, DGAT1, RAPGEF2, PRKCQ, PLPP2, MOGAT1, PNLIPRP2, PLCH2, AWAT1, AWAT2, PRKCE, PLCD4, TRPC7, ROCK1, PLCD1, VAV2, DGKH,
PNPLA2, MOGAT2, SGMS2, PRKCI, PRKD2, PRKD1, ARHGEF2, LPL

Link: http://www.hmdb.ca/metabolites/HMDB56250
